# negative regulation of heart looping

Organism: Macaca mulatta
Source: Gene Ontology annotations
Aspect: biological process
Evidence codes: IEA electronic annotation

Any process that stops, prevents or reduces the frequency, rate or extent of heart looping.

Genes annotated directly (1):
- TBX2 (T-box transcription factor 2): involved in, IEA

Identifier: GO:1901208
Synonyms: down regulation of cardiac looping; down regulation of heart looping; down-regulation of cardiac looping; down-regulation of heart looping; downregulation of cardiac looping; downregulation of heart looping
Parent terms: is a regulation of heart looping; is a negative regulation of morphogenesis of an epithelium
Regulates: negatively regulates heart looping
